# myelination

Organism: Homo sapiens
Source: Gene Ontology annotations
Aspect: biological process
Evidence codes: IBA biological aspect of ancestor; IEA electronic annotation; IMP mutant phenotype; ISS sequence or structural similarity; NAS non-traceable author statement; TAS traceable author statement

The process in which myelin sheaths are formed and maintained around neurons. Oligodendrocytes in the brain and spinal cord and Schwann cells in the peripheral nervous system wrap axons with compact layers of their plasma membrane. Adjacent myelin segments are separated by a non-myelinated stretch of axon called a node of Ranvier.

Genes annotated directly (18):
- ACER3 (alkaline ceramidase 3): involved in, IMP PMID:26792856
- ACSBG1 (acyl-CoA synthetase bubblegum family member 1): involved in, NAS PMID:10954726
- ADGRG6 (adhesion G protein-coupled receptor G6): involved in, IMP PMID:26004201; IEA
- AMIGO1 (adhesion molecule with Ig like domain 1): involved in, IEA; ISS PMID:12629050
- BCAS1 (brain enriched myelin associated protein 1): involved in, ISS; IBA
- CNTNAP1 (contactin associated protein 1): involved in, IBA; IEA
- EIF2B2 (eukaryotic translation initiation factor 2B subunit beta): involved in, IMP PMID:14566705
- EIF2B4 (eukaryotic translation initiation factor 2B subunit delta): involved in, IMP PMID:14566705
- EIF2B5 (eukaryotic translation initiation factor 2B subunit epsilon): involved in, IMP PMID:14566705; IMP PMID:15723074
- KLK6 (kallikrein related peptidase 6): involved in, NAS PMID:11668196
- MAL (mal, T cell differentiation protein (MAL blood group)): involved in, TAS PMID:10428054; NAS PMID:12153479; IBA; IEA
- MPZ (myelin protein zero): involved in, IMP PMID:10545037; IBA
- NFASC (neurofascin): involved in, ISS
- PLLP (plasmolipin): involved in, IBA; IEA
- SBF2 (SET binding factor 2): involved in, NAS PMID:15998640
- SCN2A (sodium voltage-gated channel alpha subunit 2): involved in, ISS
- SCN8A (sodium voltage-gated channel alpha subunit 8): involved in, ISS
- TMEM163 (transmembrane protein 163): involved in, IMP PMID:35455965

Genes annotated directly: involved in, IEA (16):
- ERBB3 (erb-b2 receptor tyrosine kinase 3)
- CLDN5 (claudin 5)
- DHH (desert hedgehog signaling molecule)
- TGFB1 (transforming growth factor beta 1)
- MAPK3 (mitogen-activated protein kinase 3)
- SOS1 (SOS Ras/Rac guanine nucleotide exchange factor 1)
- PMP22 (peripheral myelin protein 22)
- MAP2K1 (mitogen-activated protein kinase kinase 1)
- MAPK1 (mitogen-activated protein kinase 1)
- HRAS (HRas proto-oncogene, GTPase)
- OLIG2 (oligodendrocyte transcription factor 2)
- CNTN1 (contactin 1)
- GRB2 (growth factor receptor bound protein 2)
- MAG (myelin associated glycoprotein)
- RAF1 (Raf-1 proto-oncogene, serine/threonine kinase)
- LPAR1 (lysophosphatidic acid receptor 1)

Genes annotated directly: involved in, ISS; IEA (5):
SLC8A3 ZNF24 SELENOI TNFRSF21 HYCC1

Genes annotated directly: involved in, IBA (6):
CMTM8 GAL3ST1 MAL2 MALL MARVELD1 MBP

Further genes annotated to more specific terms (43):
ABCA2 ABCD1 ABCD2 ANK2 ARHGEF10 B4GALT5 B4GALT6 CADM4 CD9 CFH CLU CNP CXCR4 DAG1 DEGS1 DICER1 EPB41L3 FA2H GPC1 GPM6B HES5 LGI4 MIOS MIR26A1 MYOC
MYRF NCMAP NDRG1 NF1 PALS1 PARD3 PI4KA PLEC PLP1 PRX PTEN SIRT2 SKI SOD1 SOX10 TENM4 TPPP UGT8

Identifier: GO:0042552
Parent terms: is a axon ensheathment
Child terms with annotated genes: central nervous system myelination (19); myelination in peripheral nervous system (18); myelin assembly (18); myelin maintenance (16)
